biofilm formation
Candida tropicalis MYA-3404, Gene Ontology annotations

A process in which planktonically growing microorganisms grow at a liquid-air interface or on a solid substrate under the flow of a liquid and produce extracellular polymers that facilitate matrix formation, resulting in a change in the organisms' growth rate and gene transcription.

Identifier: GO:0042710
Parent terms: is a aggregation of unicellular organisms
Child terms with annotated genes: single-species biofilm formation (147); multi-species biofilm formation (8); submerged biofilm formation (120)
Aspect: biological process
Evidence codes: IEA electronic annotation

Genes annotated directly: acts upstream of or within, IEA (31):
- CTRG_05122 (uncharacterized protein)
- FLO8 (Flo8p)
- CSR1 (Csr1p)
- CTRG_04858 (uncharacterized protein)
- ATG1 (serine/threonine protein kinase)
- RAP1 (DNA-binding transcription factor)
- CTRG_02182 (uncharacterized protein)
- HGC1 (cyclin)
- CTRG_03808 (uncharacterized protein)
- QDR3 (Qdr3p)
- SSU81 (osmosensor)
- QCR7 (ubiquinol--cytochrome-c reductase subunit 7)
- CEK1 (mitogen-activated serine/threonine-protein kinase)
- MFG1 (Mfg1p)
- YVC1 (Yvc1p)
- CAK1 (cyclin-dependent protein kinase-activating kinase)
- CPH1 (homeodomain family transcription factor)
- PPH21 (phosphoprotein phosphatase 2A catalytic subunit)
- ATG9 (autophagy protein)
- BEM2 (Bem2p)
- CTRG_02372 (uncharacterized protein)
- RAD6 (E2 ubiquitin-conjugating protein)
- CUP2 (Cup2p)
- ERG6 (sterol 24-C-methyltransferase)
- UPC2 (Upc2p)
- QDR2 (Qdr2p)
- QDR1 (multidrug transporter)
- BRE1 (E3 ubiquitin-protein ligase)
- WOR3 (Wor3p)
- UME6 (Zn(II)2Cys6 transcription factor UME6)
- ERG251 (Erg251p)

Further genes annotated to more specific terms (150):
ACE2, ADA2, ADH1, ADH5, AHR1, ALS6, ARG81, BCR1, BGL2, BRG1, CAS4, CAS5, CAT2, CBK1, CCN1, CHK1, CKB1, CKB2, CLA4, CLN3, CRZ2, CTA26, CTRG_00099, CTRG_00478, CTRG_00809,
CTRG_00903, CTRG_00944, CTRG_01728, CTRG_01856, CTRG_01910, CTRG_02074, CTRG_02134, CTRG_02229, CTRG_02492, CTRG_03003, CTRG_03167, CTRG_03786, CTRG_03949, CTRG_04251, CTRG_04290, CTRG_04318, CTRG_04509, CTRG_04534, CTRG_04906, CTRG_04948, CTRG_04985, CTRG_05164, CTRG_05298, CTRG_05301, CTRG_05610,
CTRG_05694, CTRG_06062, CTRG_06117, CTRG_06157, CUP5, CYR1, CZF1, DAL81, DHH1, DSE1, ECE1, FAS2, FCR3, FGR27, GAL7, GCA2, GCN2, GCN4, GIN4, GUP1, HAP2, HAP31, HAP5, HSP104, IFD6,
IFU5, IPT1, IRE1, KEM1, KIC1, LEU3, MDS3, MEC1, MED20, MED3, MET4, MKC1, MNT1, MNT2, MOB2, MP65, MRR2, MSS11, NDH51, NDT80, NOT3, NOT4, NUP85, PDE2, PDX1,
PEP12, PGA1, PGA26, PGA7, PHR1, PIKA, PMT1, PMT2, PMT4, PMT6, RAS1, RBF1, RBT5, RHR2, RIX7, ROB1, SFP1, SMI1, SNF1, SNF5, SOH1, SRB9, STE2, SUC1, SUN41,
SUR7, SUV3, SWE1, TAF14, TEC1, TPK2, TRY3, TRY4, TRY5, TRY6, TYE7, UGA33, VMA11, VMA4, VPS1, WAR1, WH11, WOR1, XOG1, YAK1, ZCF15, ZCF31, ZCF39, ZCF8, ZNC1
